# Citric acid cycle (TCA cycle)

Organism: Rattus norvegicus
Source: Reactome, Enrichment Map gene sets
Note: members projected from human orthologs

Genes (26):
AC132020.1, Acat1, Aco2, Cs, Dld, Dlst, Fh, Fxn, Idh2, Idh3a, Idh3b, Idh3g, Kgd4, Mdh2, Nnt, Ogdh, Sdha, Sdhaf2, Sdhb, Sdhc, Sdhd, Sirt3, Sucla2, Suclg1, Suclg2,
Trap1

Identifier: R-RNO-71403.1
